Organism: Homo sapiens
Source: Enrichr library Rummagene signatures
Set type: gene sets mined from supplementary tables of open-access papers
Resource: https://rummagene.com/

Labelled down (54):
- LYNX1-SLURP2 (LYNX1-SLURP2 readthrough)
- CRTAC1 (cartilage acidic protein 1)
- AXIN2 (axin 2)
- FLRT2 (fibronectin leucine rich transmembrane protein 2)
- ERCC6 (ERCC excision repair 6, chromatin remodeling factor)
- ADH1B (alcohol dehydrogenase 1B (class I), beta polypeptide)
- ACSM5 (acyl-CoA synthetase medium chain family member 5)
- ZNF503 (zinc finger protein 503)
- ADH1A (alcohol dehydrogenase 1A (class I), alpha polypeptide)
- HMCN2 (hemicentin 2)
- ANKRD33B (ankyrin repeat domain 33B)
- PTGFR (prostaglandin F receptor)
- OLFML1 (olfactomedin like 1)
- NPY1R (neuropeptide Y receptor Y1)
- JUP (junction plakoglobin)
- ADRA2B (adrenoceptor alpha 2B)
- ZBTB16 (zinc finger and BTB domain containing 16)
- ARL4D (ARF like GTPase 4D)
- PER3 (period circadian regulator 3)
- MEGF6 (multiple EGF like domains 6)
- MYCN (MYCN proto-oncogene, bHLH transcription factor)
- GREB1L (GREB1 like retinoic acid receptor coactivator)
- APLNR (apelin receptor)
- PLEKHA6 (pleckstrin homology domain containing A6)
- NR1D2 (nuclear receptor subfamily 1 group D member 2)
- ADRB2 (adrenoceptor beta 2)
- PPL (periplakin)
- CCN5 (cellular communication network factor 5)
- SLC40A1 (solute carrier family 40 member 1)
- PARM1 (prostate androgen-regulated mucin-like protein 1)
- CEBPA (CCAAT enhancer binding protein alpha)
- RNF125 (ring finger protein 125)
- DHRS9 (dehydrogenase/reductase 9)
- FABP4 (fatty acid binding protein 4)
- ATP1A2 (ATPase Na+/K+ transporting subunit alpha 2)
- ADH1C (alcohol dehydrogenase 1C (class I), gamma polypeptide)
- TENT5A (terminal nucleotidyltransferase 5A)
- SCN4B (sodium voltage-gated channel beta subunit 4)
- SCN7A (sodium voltage-gated channel alpha subunit 7)
- KLHL4 (kelch like family member 4)
- CTTNBP2 (cortactin binding protein 2)
- TEF (TEF transcription factor, PAR bZIP family member)
- P2RX6 (purinergic receptor P2X 6)
- PPP1R3C (protein phosphatase 1 regulatory subunit 3C)
- KCNE3 (potassium voltage-gated channel subfamily E regulatory subunit 3)
- DBP (D-box binding PAR bZIP transcription factor)
- SLURP2 (secreted LY6/PLAUR domain containing 2)
- CD36 (CD36 molecule (CD36 blood group))
- RUNX1T1 (RUNX1 partner transcriptional co-repressor 1)
- RAP2C (RAP2C, member of RAS oncogene family)
- LYNX1 (Ly6/neurotoxin 1)
- GAS1 (growth arrest specific 1)
- STOX2 (storkhead box 2)
- ABCA9 (ATP binding cassette subfamily A member 9)

Gene set: PMC8604334-pone.0260119.s001.xlsx-TNLvsTEsLdownDEG-List Of Down-Regulated DEGs In TEsL Relative To TNL After TPM 1 5 Median Fold Filtering
Study: PMC8604334
